Organism: Candida albicans SC5314
Source: Gene Ontology annotations
Aspect: biological process
Evidence codes: IBA biological aspect of ancestor

Genes annotated directly (1):
- PDK2 (protein kinase): involved in, IBA

GO term: regulation of pyruvate decarboxylation to acetyl-CoA
Any process that modulates the frequency, rate or extent of the chemical reactions and pathways resulting in the formation of acetyl-CoA from pyruvate. In most organisms, this pathway links glycolysis to the TCA cycle, by a series of three reactions carried out by a multisubunit complex called the 'pyruvate dehydrogenase complex', even though pyruvate dehydrogenase activity describes only one of those reactions.
Identifier: GO:0010510
Synonyms: regulation of acetyl-CoA biosynthetic process from pyruvate
Parent terms: is a regulation of acyl-CoA biosynthetic process
Regulates: regulates pyruvate decarboxylation to acetyl-CoA
